Shewanella loihica PV-4: curated Gene Ontology annotations
Source: UniProt-GOA
Evidence codes: IDA direct assay; ISS sequence or structural similarity

4-hydroxyproline epimerase activity (molecular function, GO:0047580)
- Shew_2363 (4-hydroxyproline 2-epimerase): enables, IDA PMID:24980702

glycerol kinase activity (molecular function, GO:0004370)
- glpK (Glycerol kinase): enables, ISS

transaldolase activity (molecular function, GO:0004801)
- tal (Transaldolase): enables, ISS

periplasmic space (cellular component, GO:0042597)
- dctP (C4-dicarboxylate-binding periplasmic protein DctP): located in, ISS

glycerol metabolic process (biological process, GO:0006071)
- glpK: involved in, ISS
